Organism: Homo sapiens
Source: Harmonizome dataset Phosphosite Textmining Biological Term Annotations
Set type: biological term
Association: protein-biological term associations by occurrence of biological term in abstracts of publications describing phosphosite on protein
Measurement: association by text-mining

Genes (77):
- SRCIN1 (SRC kinase signaling inhibitor 1)
- RASGRP2 (RAS guanyl releasing protein 2)
- GSK3A (glycogen synthase kinase 3 alpha)
- MAPK10 (mitogen-activated protein kinase 10)
- SLC12A5 (solute carrier family 12 member 5)
- SCN5A (sodium voltage-gated channel alpha subunit 5)
- MYB (MYB proto-oncogene, transcription factor)
- GCH1 (GTP cyclohydrolase 1)
- TRPM8 (transient receptor potential cation channel subfamily M member 8)
- MAPK1 (mitogen-activated protein kinase 1)
- MAPK3 (mitogen-activated protein kinase 3)
- ICAM1 (intercellular adhesion molecule 1)
- PRKG1 (protein kinase cGMP-dependent 1)
- TLR8 (toll like receptor 8)
- MAPK8 (mitogen-activated protein kinase 8)
- RPS6KB1 (ribosomal protein S6 kinase B1)
- STK11 (serine/threonine kinase 11)
- DAPP1 (dual adaptor of phosphotyrosine and 3-phosphoinositides 1)
- RPLP2 (ribosomal protein lateral stalk subunit P2)
- TNNI3 (troponin I3, cardiac type)
- GRK1 (G protein-coupled receptor kinase 1)
- PRKCB (protein kinase C beta)
- RYR2 (ryanodine receptor 2)
- ABCA1 (ATP binding cassette subfamily A member 1)
- GRIA1 (glutamate ionotropic receptor AMPA type subunit 1)
- PRKCA (protein kinase C alpha)
- CXCR4 (C-X-C motif chemokine receptor 4)
- SLC12A2 (solute carrier family 12 member 2)
- NOS1 (nitric oxide synthase 1)
- PRKAA2 (protein kinase AMP-activated catalytic subunit alpha 2)
- FOXO1 (forkhead box O1)
- RNF2 (ring finger protein 2)
- GRK7 (G protein-coupled receptor kinase 7)
- NME1 (NME/NM23 nucleoside diphosphate kinase 1)
- SNCA (synuclein alpha)
- MTOR (mechanistic target of rapamycin kinase)
- OPRM1 (opioid receptor mu 1)
- P2RY1 (purinergic receptor P2Y1)
- MAPK9 (mitogen-activated protein kinase 9)
- MAPT (microtubule associated protein tau)
- DAZAP1 (DAZ associated protein 1)
- WNK1 (WNK lysine deficient protein kinase 1)
- BAD (BCL2 associated agonist of cell death)
- DNMT1 (DNA methyltransferase 1)
- STAT3 (signal transducer and activator of transcription 3)
- UBXN1 (UBX domain protein 1)
- MYH9 (myosin heavy chain 9)
- PRKCE (protein kinase C epsilon)
- GRIN2C (glutamate ionotropic receptor NMDA type subunit 2C)
- SLC6A3 (solute carrier family 6 member 3)
- PTK2B (protein tyrosine kinase 2 beta)
- PECAM1 (platelet and endothelial cell adhesion molecule 1)
- CASR (calcium sensing receptor)
- ATP6V1A (ATPase H+ transporting V1 subunit A)
- ADRB2 (adrenoceptor beta 2)
- CARHSP1 (calcium regulated heat stable protein 1)
- UNC5C (unc-5 netrin receptor C)
- TBC1D4 (TBC1 domain family member 4)
- TBC1D1 (TBC1 domain family member 1)
- ERBB2 (erb-b2 receptor tyrosine kinase 2)
- PRKCD (protein kinase C delta)
- KCNJ1 (potassium inwardly rectifying channel subfamily J member 1)
- NHERF1 (NHERF family PDZ scaffold protein 1)
- TPH2 (tryptophan hydroxylase 2)
- ADRB1 (adrenoceptor beta 1)
- RHO (rhodopsin)
- ATP2A2 (ATPase sarcoplasmic/endoplasmic reticulum Ca2+ transporting 2)
- OPRD1 (opioid receptor delta 1)
- PLCG1 (phospholipase C gamma 1)
- ACO1 (aconitase 1)
- AKT2 (AKT serine/threonine kinase 2)
- GSK3B (glycogen synthase kinase 3 beta)
- KCNMA1 (potassium calcium-activated channel subfamily M alpha 1)
- CACNA1C (calcium voltage-gated channel subunit alpha1 C)
- MAPK15 (mitogen-activated protein kinase 15)
- AKT1 (AKT serine/threonine kinase 1)
- EIF4EBP1 (eukaryotic translation initiation factor 4E binding protein 1)

Gene list: hek-293
